cell-cell adhesion mediated by integrin
Caenorhabditis elegans, Gene Ontology annotations

The attachment of one cell to another cell via an integrin, a heterodimeric adhesion receptor formed by the non-covalent association of particular alpha and beta subunits.

Identifier: GO:0033631
Synonyms: cell-cell adhesion mediated by integrin complex
Parent terms: is a cell adhesion mediated by integrin; is a cell-cell adhesion
Aspect: biological process
Evidence codes: IMP mutant phenotype

Genes annotated directly (1):
- ina-1 (Integrin alpha ina-1): involved in, IMP PMID:9247263
